Organism: Homo sapiens
Source: miEAA, NPInter mature

microRNAs (69):
hsa-miR-105-3p, hsa-miR-1208, hsa-miR-1258, hsa-miR-126-3p, hsa-miR-1275, hsa-miR-1279, hsa-miR-130a-3p, hsa-miR-144-3p, hsa-miR-154-3p, hsa-miR-15b-3p, hsa-miR-16-2-3p, hsa-miR-186-3p, hsa-miR-18a-3p, hsa-miR-190a-5p, hsa-miR-190b-5p, hsa-miR-195-3p, hsa-miR-2116-3p, hsa-miR-2117, hsa-miR-22-3p, hsa-miR-23a-3p, hsa-miR-23b-3p, hsa-miR-26b-3p, hsa-miR-2909, hsa-miR-302c-3p, hsa-miR-3065-3p,
hsa-miR-30a-3p, hsa-miR-30b-3p, hsa-miR-30c-1-3p, hsa-miR-30c-2-3p, hsa-miR-30e-3p, hsa-miR-3143, hsa-miR-3145-3p, hsa-miR-3150a-3p, hsa-miR-3175, hsa-miR-3201, hsa-miR-323a-3p, hsa-miR-338-3p, hsa-miR-34c-3p, hsa-miR-374a-3p, hsa-miR-375-3p, hsa-miR-376a-3p, hsa-miR-376b-3p, hsa-miR-4278, hsa-miR-4282, hsa-miR-4297, hsa-miR-4326, hsa-miR-452-3p, hsa-miR-487a-3p, hsa-miR-495-3p, hsa-miR-511-5p,
hsa-miR-548c-3p, hsa-miR-548g-3p, hsa-miR-548x-3p, hsa-miR-551b-3p, hsa-miR-570-3p, hsa-miR-579-3p, hsa-miR-590-3p, hsa-miR-593-3p, hsa-miR-596, hsa-miR-656-3p, hsa-miR-7-1-3p, hsa-miR-7-2-3p, hsa-miR-802, hsa-miR-874-3p, hsa-miR-877-3p, hsa-miR-9-3p, hsa-miR-939-5p, hsa-miR-942-5p, hsa-miR-943

microRNA set: PHLPP1
